Organism: Dictyostelium discoideum
Source: Gene Ontology annotations
Aspect: molecular function
Evidence codes: IBA biological aspect of ancestor; IDA direct assay; IEA electronic annotation; IMP mutant phenotype; ISS sequence or structural similarity

Genes annotated directly (12):
- DDB_G0267992 (hypothetical protein): enables, IBA; IEA
- DDB_G0277745 (HAD superfamily hydrolase-like, type 3): enables, IBA; IEA
- mkpA: enables, IMP PMID:21300429
- ptpA1-2: enables, IDA PMID:1423620; IDA PMID:2849442
- cnrN (C2 tensin-type domain-containing protein): enables, IDA PMID:18676953; IEA
- DDB_G0285909 (hypothetical protein): enables, IEA; IBA
- acp1: enables, ISS
- ptpB: enables, IDA PMID:8226777
- DG1060 (hypothetical protein): enables, IEA; IBA
- DDB_G0284737 (hypothetical protein): enables, IEA; IBA
- ptpA1-1: enables, IDA PMID:1423620; IDA PMID:2849442
- DDB_G0271730 (hypothetical protein): enables, IDA (has input very long-chain fatty acid) PMID:39512784

Genes annotated directly: enables, IEA (23):
DDB_G0286993 DDB_G0286145 Dd5P2 DDB_G0281963 DDB_G0286143 DDB_G0279397 pten ctdspl2 DDB_G0283157 sac1 DDB_G0289979 DDB_G0290653 DDB_G0275865 Dd5P3 fcpA fbp DDB_G0281427 DDB_G0274537 DDB_G0292920 DDB_G0285967 Dd5P4 Dd5P1 alp

Genes annotated directly: enables, IBA (13):
- cf60 (component of the counting factor complex)
- DDB_G0275467 (hypothetical protein)
- DDB_G0280073 (hypothetical protein)
- DDB_G0284753 (hypothetical protein)
- DDB_G0284755
- DDB_G0285191 (PTP/DSP-like protein)
- DDB_G0285699 (hypothetical protein)
- DDB_G0287099 (phosphoglycerate/bisphosphoglycerate mutase family protein)
- DDB_G0287169 (hypothetical protein)
- DDB_G0287735 (hypothetical protein)
- DDB_G0288645 (hypothetical protein)
- DDB_G0289835 (phosphoglycerate/bisphosphoglycerate mutase family protein)
- DDB_G0291338 (hypothetical protein)

Further genes annotated to more specific terms (92):
sppA, DDB_G0283417, DDB_G0280067, DDB_G0270176, DDB_G0273729, DDB_G0289857, pho2A, DDB_G0275113, DDB_G0279461, mpl2, DDB_G0293460, DDB_G0269404, canA, DDB_G0282105, vps29, DDB_G0272871, DDB_G0269272, DDB_G0292024, bpnt1, ptpC, DDB_G0289807, DDB_G0281975, DDB_G0279053, DDB_G0289853, DDB_G0285449,
pppB, ublcp1-2, pppA, DDB_G0278311, DDB_G0290075, mipp1, DDB_G0268652, DDB_G0272841, mpl3, DDB_G0288707, DDB_G0271610, DDB_G0281845, DDB_G0285351, DDB_G0283919, impa1, DDB_G0267500, DDB_G0288107, DDB_G0293258, ublcp1-1, DDB_G0268222, cdc25, DDB_G0285459, DDB_G0271690, DDB_G0284481, DDB_G0269448,
DDB_G0290005, DDB_G0271860, DDB_G0282695, DDB_G0275547, serB, DDB_G0289461, DDB_G0284367, DDB_G0282759, DDB_G0272680, DDB_G0268036, hddc2, DDB_G0271112, mpl1, DDB_G0281069, DDB_G0268680, PNKP, DDB_G0272662, DDB_G0292880, DDB_G0281473, DDB_G0278499, DDB_G0292900, DDB_G0282559, DDB_G0288731, 5NT, DDB_G0277071,
DDB_G0281861, ppp4C, DDB_G0271350, DDB_G0283187, DDB_G0277367, DDB_G0269278, DDB_G0283851, DDB_G0276253, pats1, DDB_G0284243, spnA, ppp6C, DDB_G0289199, DDB_G0273199, DDB_G0272965, DDB_G0274153, DDB_G0271516

GO term: phosphatase activity
Catalysis of the hydrolysis of a phosphoric monoester, releasing a phosphate.
Identifier: GO:0016791
Synonyms: phosphoric monoester hydrolase activity
Parent terms: is a phosphoric ester hydrolase activity
Child terms with annotated genes: acid phosphatase activity (12); alkaline phosphatase activity (1); polynucleotide 5'-phosphatase activity (2); phosphoprotein phosphatase activity (75); nucleotidase activity (5); phosphatidylglycerophosphatase activity (1); phosphoglycolate phosphatase activity (1); carbohydrate phosphatase activity (3); bisphosphoglycerate 3-phosphatase activity (1); L-phosphoserine phosphatase activity (2); lipid phosphatase activity (7); acireductone synthase activity (1); polynucleotide 3'-phosphatase activity (2); inositol phosphate phosphatase activity (11); phosphatidylinositol phosphate phosphatase activity (27); RNA 2',3'-cyclic phosphatase activity (1)
